regulation of cytosolic calcium ion concentration (GO:0051480)
Mus musculus, miEAA, GO Annotations indirect mature

microRNAs (108):
mmu-miR-703, mmu-miR-466d-5p, mmu-miR-1199-5p, mmu-miR-425-5p, mmu-miR-1897-5p, mmu-miR-384-3p, mmu-miR-466i-5p, mmu-miR-181a-5p, mmu-miR-362-3p, mmu-miR-129-5p, mmu-miR-297a-5p, mmu-miR-669b-5p, mmu-miR-466q, mmu-miR-466c-3p, mmu-miR-1306-5p, mmu-miR-29a-3p, mmu-miR-1961, mmu-miR-7b-5p, mmu-miR-3087-3p, mmu-miR-3110-5p, mmu-miR-669p-5p, mmu-miR-10a-5p, mmu-miR-122-5p, mmu-miR-1941-3p, mmu-miR-466e-3p,
mmu-miR-5121, mmu-miR-466l-3p, mmu-miR-875-3p, mmu-miR-292a-5p, mmu-miR-883a-5p, mmu-miR-29b-3p, mmu-miR-149-5p, mmu-miR-3089-5p, mmu-miR-1943-5p, mmu-miR-495-3p, mmu-miR-669l-5p, mmu-miR-706, mmu-miR-190a-5p, mmu-miR-17-5p, mmu-miR-1192, mmu-miR-3967, mmu-miR-466l-5p, mmu-miR-10b-5p, mmu-miR-301b-3p, mmu-miR-344e-3p, mmu-miR-466f-3p, mmu-miR-467f, mmu-miR-203-3p, mmu-miR-329-3p, mmu-miR-15a-5p,
mmu-miR-694, mmu-miR-3057-5p, mmu-miR-3473a, mmu-miR-686, mmu-miR-98-5p, mmu-miR-466p-3p, mmu-miR-212-5p, mmu-let-7c-5p, mmu-miR-3473c, mmu-miR-451a, mmu-miR-669c-3p, mmu-miR-9-5p, mmu-miR-290a-5p, mmu-miR-124-3p, mmu-miR-297b-3p, mmu-let-7g-5p, mmu-miR-3969, mmu-miR-3470a, mmu-miR-339-5p, mmu-miR-24-3p, mmu-miR-324-3p, mmu-miR-466a-3p, mmu-miR-466d-3p, mmu-miR-467g, mmu-miR-26a-5p,
mmu-let-7e-5p, mmu-let-7f-5p, mmu-miR-374b-5p, mmu-miR-3074-5p, mmu-miR-344d-3p, mmu-miR-883b-5p, mmu-miR-3065-5p, mmu-miR-542-5p, mmu-miR-669f-5p, mmu-miR-410-3p, mmu-miR-19b-3p, mmu-miR-466b-3p, mmu-miR-340-5p, mmu-let-7i-5p, mmu-miR-223-3p, mmu-miR-669a-5p, mmu-miR-466n-5p, mmu-miR-665-3p, mmu-miR-8103, mmu-miR-691, mmu-let-7a-5p, mmu-miR-1195, mmu-miR-882, mmu-miR-1264-3p, mmu-miR-804,
mmu-miR-369-3p, mmu-miR-5125, mmu-miR-466k, mmu-miR-687, mmu-miR-185-5p, mmu-let-7b-5p, mmu-let-7d-5p, mmu-miR-29c-3p
